microRNA set: response to steroid hormone (GO:0048545)
Species: Mus musculus
Database: miEAA, GO Annotations indirect mature

microRNAs (59):
mmu-miR-1187, mmu-miR-1195, mmu-miR-1197-3p, mmu-miR-1198-5p, mmu-miR-124-3p, mmu-miR-1264-3p, mmu-miR-15a-5p, mmu-miR-16-5p, mmu-miR-181a-5p, mmu-miR-181b-5p, mmu-miR-181c-5p, mmu-miR-181d-5p, mmu-miR-185-5p, mmu-miR-1897-5p, mmu-miR-1904, mmu-miR-1929-5p, mmu-miR-1936, mmu-miR-195a-5p, mmu-miR-19b-3p, mmu-miR-204-5p, mmu-miR-210-3p, mmu-miR-27a-3p, mmu-miR-297a-5p, mmu-miR-298-5p, mmu-miR-3065-5p,
mmu-miR-3089-5p, mmu-miR-3098-3p, mmu-miR-3105-3p, mmu-miR-340-5p, mmu-miR-344-3p, mmu-miR-344c-3p, mmu-miR-3473a, mmu-miR-34a-5p, mmu-miR-34b-5p, mmu-miR-377-3p, mmu-miR-381-3p, mmu-miR-429-3p, mmu-miR-449a-5p, mmu-miR-466a-5p, mmu-miR-466d-5p, mmu-miR-466e-5p, mmu-miR-466h-5p, mmu-miR-466i-5p, mmu-miR-466j, mmu-miR-466k, mmu-miR-466l-5p, mmu-miR-466m-5p, mmu-miR-466n-5p, mmu-miR-466p-5p, mmu-miR-497a-5p,
mmu-miR-503-5p, mmu-miR-511-3p, mmu-miR-539-3p, mmu-miR-541-5p, mmu-miR-669f-3p, mmu-miR-669m-5p, mmu-miR-709, mmu-miR-882, mmu-miR-9-5p
